# positive regulation of barbed-end actin filament capping (GO:2000814)

Organism: Mus musculus
Source: miEAA, GO Annotations indirect mature

microRNAs (1):
mmu-miR-541-5p
